Organism: Homo sapiens
Source: miEAA, GO Annotations indirect mature

microRNAs (98):
hsa-miR-100-3p hsa-miR-107 hsa-miR-1178-5p hsa-miR-1184 hsa-miR-1250-3p hsa-miR-1253 hsa-miR-1285-3p hsa-miR-153-5p hsa-miR-1827 hsa-miR-1908-5p hsa-miR-196a-3p hsa-miR-26b-5p hsa-miR-29b-3p hsa-miR-3141 hsa-miR-3157-5p hsa-miR-3160-3p hsa-miR-3187-5p hsa-miR-335-5p hsa-miR-340-3p hsa-miR-3664-3p hsa-miR-3672 hsa-miR-3689d hsa-miR-3691-5p hsa-miR-376b-5p hsa-miR-376c-5p
hsa-miR-377-5p hsa-miR-3929 hsa-miR-3939 hsa-miR-4252 hsa-miR-4290 hsa-miR-4293 hsa-miR-4433a-3p hsa-miR-4478 hsa-miR-4487 hsa-miR-4534 hsa-miR-454-3p hsa-miR-455-3p hsa-miR-4649-3p hsa-miR-4667-3p hsa-miR-4695-5p hsa-miR-4722-5p hsa-miR-4725-5p hsa-miR-4752 hsa-miR-4768-3p hsa-miR-4793-3p hsa-miR-4797-5p hsa-miR-4802-5p hsa-miR-485-5p hsa-miR-486-3p hsa-miR-5003-5p
hsa-miR-508-5p hsa-miR-5090 hsa-miR-510-5p hsa-miR-512-5p hsa-miR-5189-5p hsa-miR-5191 hsa-miR-521 hsa-miR-548e-5p hsa-miR-558 hsa-miR-5586-3p hsa-miR-580-3p hsa-miR-588 hsa-miR-590-3p hsa-miR-6086 hsa-miR-612 hsa-miR-6499-3p hsa-miR-6512-3p hsa-miR-6516-5p hsa-miR-659-3p hsa-miR-663a hsa-miR-665 hsa-miR-6720-5p hsa-miR-6761-3p hsa-miR-6770-5p hsa-miR-6775-5p
hsa-miR-6787-5p hsa-miR-6808-5p hsa-miR-6827-3p hsa-miR-6840-3p hsa-miR-6851-5p hsa-miR-6860 hsa-miR-6864-3p hsa-miR-6884-5p hsa-miR-6888-5p hsa-miR-6893-5p hsa-miR-7114-5p hsa-miR-7160-5p hsa-miR-744-5p hsa-miR-759 hsa-miR-766-3p hsa-miR-7703 hsa-miR-8056 hsa-miR-8082 hsa-miR-8485 hsa-miR-873-3p hsa-miR-9-5p hsa-miR-939-3p hsa-miR-940

microRNA set: positive regulation of protein folding (GO:1903334)
